Organism: Mus musculus
Source: Rat Genome Database disease ontology annotations
Evidence codes: IAGP association of genotype and phenotype; ISO sequence orthology

Genes annotated directly (1):
- Polh (polymerase (DNA directed), eta (RAD 30 related)): IAGP from MouseDO; ISO from CTD; ISO from OMIM; 1 more

Disease: xeroderma pigmentosum variant type
A xeroderma pigmentosum characterized by normal DNA excision repair, but defective postreplication repair that has material basis in mutations in the POLH gene on chromosome 6p21.1.
Identifier: DOID:0110847
Synonyms: Photosensitivity with defective DNA synthesis; Xeroderma pigmentosum with normal DNA repair rates; XPV
Parent terms: is a xeroderma pigmentosum
